Organism: Homo sapiens
Source: Enrichr library Human Phenotype Ontology
Set type: genes associated with a phenotype
Resource: http://www.human-phenotype-ontology.org/

Genes (9):
- GATA6 (GATA binding protein 6)
- TBX1 (T-box transcription factor 1)
- GDF1 (growth differentiation factor 1)
- NKX2-6 (NK2 homeobox 6)
- NKX2-5 (NK2 homeobox 5)
- CHD7 (chromodomain helicase DNA binding protein 7)
- SEMA3E (semaphorin 3E)
- WASHC5 (WASH complex subunit 5)
- CFC1 (cryptic, EGF-CFC family member 1)

Set: Congenital malformation of the right heart (HP:0011723)
